Organism: Homo sapiens
Source: Harmonizome dataset DisGeNET Gene-Disease Associations
Set type: disease
Association: gene-disease associations curated from genetic association studies
Measurement: genetic association by data aggregation from genome-wide association and other genetic association studies

Genes (70):
UHMK1, SLC6A4, SRSF1, RHO, ALOX12, RPE, NOS1, INTS2, IMPG1, PSMD4, PRPH2, ADAR, ARSF, ALPP, SALL1, PLXNA2, RGN, PRL, MS4A2, FGF3, SRSF2, PYGM, BMP6, SRSF6, RSPO3,
FTH1, GPT, GNB3, TIMP2, ROM1, NOC2L, CTLA4, HSPB3, UTRN, ERBB2, COL18A1, IMPG2, ALOX15, NAT10, DMD, SRF, CCL27, ASRGL1, HSPB1, TTN, CPLANE1, ACD, PTH, ACTB, GUCA1A,
ATRNL1, CREB1, MAK, SHBG, BMPR2, C1QTNF5, DDB1, DECR1, BEST1, CPED1, SRSF5, ABCA4, HSPB2, PDLIM3, SCGB1A1, ACVRL1, WNT16, SLPI, MFRP, PITPNM3

Set: Vitelliform Macular Dystrophy
A macular degeneration that can cause progressive vision loss, it is characterized by the disruption of cells in a small area near the center of the retina, the macula. (Human Disease Ontology, DOID_0050661)
Link: https://www.disgenet.org/browser/0/1/0/C0339510
